Organism: Homo sapiens
Source: Enrichr library Transcription Factor PPIs
Set type: proteins that physically interact with the named protein or belong to its complex

Genes (20):
- APP (amyloid beta precursor protein)
- ASH2L (ASH2 like, histone lysine methyltransferase complex subunit)
- CDK1 (cyclin dependent kinase 1)
- DLG4 (discs large MAGUK scaffold protein 4)
- H3-4 (H3.4 histone, cluster member)
- H3C1 (H3 clustered histone 1)
- H4C1 (H4 clustered histone 1)
- HCFC1 (host cell factor C1)
- MAML1 (mastermind like transcriptional coactivator 1)
- NOTCH1 (notch receptor 1)
- POLR2A (RNA polymerase II subunit A)
- RARA (retinoic acid receptor alpha)
- RBPJ (recombination signal binding protein for immunoglobulin kappa J region)
- RPAP1 (RNA polymerase II associated protein 1)
- SUMO1 (small ubiquitin like modifier 1)
- SUMO2 (small ubiquitin like modifier 2)
- TAF1 (TATA-box binding protein associated factor 1)
- UBC (ubiquitin C)
- WDR5 (WD repeat domain 5)
- ZNF711 (ZFX family zinc finger ZNF711)

Gene list: PHF8
